microRNA set: positive regulation of mammary stem cell proliferation (GO:2000103)
Species: Mus musculus
Database: miEAA, GO Annotations indirect mature

microRNAs (5):
mmu-miR-24-3p, mmu-miR-3093-5p, mmu-miR-5110, mmu-miR-883a-3p, mmu-miR-883b-3p
